Organism: Homo sapiens
Source: Harmonizome dataset NURSA Protein-Protein Interactions
Set type: interacting protein
Association: protein-protein associations by co-occurrence of proteins in complexes recovered using IP-MS
Measurement: protein complex by immuno-precipitation followed by mass spectrometry

Genes (2):
- KPNA6 (karyopherin subunit alpha 6)
- KPNA5 (karyopherin subunit alpha 5)

Gene set: KPNA1
karyopherin alpha 1 (importin alpha 5). The transport of molecules between the nucleus and the cytoplasm in eukaryotic cells is mediated by the nuclear pore complex (NPC), which consists of 60-100 proteins. Small molecules (up to 70 kD) can pass through the nuclear pore by nonselective diffusion while larger molecules are transported by an active process. The protein encoded by this gene belongs to the importin alpha family, and is involved in nuclear protein import. This protein interacts with the recombination activating gene 1 (RAG1) protein and is a putative substrate of the RAG1 ubiquitin ligase. Alternative splicing results in multiple transcript variants. [provided by RefSeq, Nov 2012] (NCBI Entrez Gene Database, 3836)
Link: http://www.ncbi.nlm.nih.gov/gene/3836
